Organism: Homo sapiens
Source: Enrichr library PheWeb 2019
Set type: genes mapped to variants associated with a trait
Resource: http://pheweb.sph.umich.edu/

Genes (22):
C21orf91, RP11-94B19.4, GFRA2, LONP1, RHOBTB3, PCSK1, HBG2, PCDH7, KIAA1549, CREB3L2, OR10R2, GUCY1A1, HS3ST4, HBE1, ADGRA1, PRL, ETV1, GRID1, ATP7B, GABRG3, OR52A5, GATB

Gene list: Diseases of white blood cells
